Regulator: Polr2e (polymerase (RNA) II (DNA directed) polypeptide E)
Species: Mus musculus
Database: RegNetwork

Targets (192):
Adcy1, Adcy10, Adcy2, Adcy3, Adcy4, Adcy5, Adcy6, Adcy7, Adcy8, Adcy9, Aimp2, Ak3, Bdp1, Brf1, Brf2, Brix1, C80913, Ccar1, Ccnh, Ccnt1, Cdc40, Cdk7, Clp1, Cpsf1, Cpsf2,
Cpsf3, Cpsf7, Cstf2, Cstf3, Ctdp1, Ctps1, Ctps2, Dgcr8, Dhx38, Dhx9, Dkc1, Drosha, Eftud2, Eif3g, Eif3i, Ell, Eloa, Elob, Eloc, Emg1, Entpd1, Entpd2, Entpd3, Entpd8, Ercc2,
Ercc3, Ercc5, Ercc6, Ercc8, Gch1, Gtf2a1, Gtf2b, Gtf2e1, Gtf2f1, Gtf2f2, Gtf2h3, Gtf2h4, Gtf3c1, Gtf3c3, Gtf3c4, Gucy1a1, Gucy1a2, Gucy1b1, Gucy1b2, Gucy2c, Gucy2d, Gucy2e, Gucy2f, Hnrnpa0, Hnrnpa2b1,
Hnrnpf, Hnrnpu, Hnrnpul1, Imp3, Imp4, Itpa, Kars1, Leo1, Lsm2, Lsm4, Lzts1, Mettl3, Mnat1, Mocs1, Mrpl28, Ncbp1, Ncbp2, Nelfb, Nelfe, Nfib, Nhp2, Nip7, Nme1, Nme2, Nme3,
Nme4, Nme5, Nme6, Nme7, Nop2, Npr1, Npr2, Ntpcr, Nudt2, Pcbp1, Pcbp2, Pfdn6, Pklr, Pkm, Pml, Pno1, Pnpt1, Polr1a, Polr1b, Polr1c, Polr1h, Polr2b, Polr2d, Polr2f, Polr2g,
Polr2h, Polr2i, Polr2j, Polr2k, Polr2l, Polr3a, Polr3b, Polr3d, Polr3e, Polr3f, Polr3g, Polr3h, Polr3k, Prpf4, Prpf6, Prpf8, Rbm5, Rfc2, Rngtt, Rnmt, Rpa1, Rpf2, Rpl19, Rpl8, Rps15,
Ruvbl1, Sae1, Sf3a1, Sf3a3, Sf3b1, Sf3b2, Sf3b3, Sf3b4, Sf3b5, Sf3b6, Smc1a, Snapc1, Snapc2, Snapc3, Snrnp200, Snrnp40, Snrnp70, Snrpa1, Snrpd1, Snrpd3, Snrpf, Snrpg, Snu13, Srsf1, Srsf11,
Srsf6, Srsf9, Ssb, Sugp1, Supt4a, Supt5, Taf1, Taf4, Taf6, Taf9, Tbp, Tcea1, U2af1, U2af2, Upf3b, Xab2, Zfp143
